Kinase: ErbB4 (erb-b2 receptor tyrosine kinase 4)
Species: Homo sapiens
Database: KEA3, NetworKIN library
Content: substrates predicted by NetworKIN

Predicted substrates (65):
ADAM17 AP3D1 APP ARHGEF7 BIRC6 CALB2 CBL CBLB CBLC CDH1 CDH4 DLG3 EGF EGFR EPN1 EPN2 EPN3 EPS15 ERBB2 ERBB3 ERBB4 ERRFI1 ESR1 ESR2 FLT1
GRB2 INSR KDR LRIG1 MARCHF7 NCOR1 PDGFRB PIK3CA PIK3CB PIK3CD PIK3CG PIK3R1 PIK3R2 PIK3R3 PLCG2 PLD2 PTGS2 PTPRD RASA1 SAMSN1 SCAMP1 SCAMP3 SH3GL1 SH3GL2 SH3GLB2
SHC2 SHC3 SHC4 SMURF1 STAT2 STAT3 STAT5A STAT5B TAB2 TMEFF2 TRAF6 TRIM28 USP8 VAV2 WWOX
